Set: BPTF
Species: Homo sapiens
Database: Harmonizome dataset NURSA Protein-Protein Interactions
Description: bromodomain PHD finger transcription factor. This gene was identified by the reactivity of its encoded protein to a monoclonal antibody prepared against brain homogenates from patients with Alzheimer's disease. Analysis of the original protein (fetal Alz-50 reactive clone 1, or FAC1), identified as an 810 aa protein containing a DNA-binding domain and a zinc finger motif, suggested it might play a role in the regulation of transcription. High levels of FAC1 were detected in fetal brain and in patients with neurodegenerative diseases. The protein encoded by this gene is actually much larger than originally thought, and it also contains a C-terminal bromodomain characteristic of proteins that regulate transcription during proliferation. The encoded protein is highly similar to the largest subunit of the Drosophila NURF (nucleosome remodeling factor) complex. In Drosophila, the NURF complex, which catalyzes nucleosome sliding on DNA and interacts with sequence-specific transcription factors, is necessary for the chromatin remodeling required for transcription. Two alternative transcripts encoding different isoforms have been described completely. [provided by RefSeq, Jul 2008] (NCBI Entrez Gene Database, 2186)
Link: http://www.ncbi.nlm.nih.gov/gene/2186
Set type: interacting protein
Association: protein-protein associations by co-occurrence of proteins in complexes recovered using IP-MS
Measurement: protein complex by immuno-precipitation followed by mass spectrometry

Genes (2):
POLR2A, POLR2B
